Organism: Homo sapiens
Source: Harmonizome dataset GeneRIF Biological Term Annotations
Set type: biological term
Association: gene-biological term associations from literature-supported statements describing functions of genes
Measurement: association by literature curation

Genes (9):
- ABCA4 (ATP binding cassette subfamily A member 4)
- ABCB1 (ATP binding cassette subfamily B member 1)
- ABCB4 (ATP binding cassette subfamily B member 4)
- ATP11C (ATPase phospholipid transporting 11C (ATP11C blood group))
- ATP8A1 (ATPase phospholipid transporting 8A1)
- ATP8A2 (ATPase phospholipid transporting 8A2)
- ATP8B1 (ATPase phospholipid transporting 8B1)
- CDC50A (cell division cycle 50 P4-ATPase accessory subunit A)
- SPTB (spectrin beta, erythrocytic)

Gene set: flippase
